Gene list: pole plasm oskar mRNA localization (GO:0045451)
Species: Drosophila melanogaster
Database: FlyEnrichr library GO Biological Process GeneRIF Predicted zscore
Set type: genes predicted for the term from their co-expression with genes already linked to it

Genes (96):
Acf, ADD1, Afti, ana1, asp, Atg17, ATP7, bab1, bel, Blm, bru1, Bub1, Capr, Cdc7, Cdk7, Cenp-C, chb, Chd1, chif, Cul3, cup, CycA, CycE, CycT, da,
dsh, Duba, E(bx), east, elg1, endos, exu, Fancm, fs(1)N, Fs(2)Ket, G9a, Gem3, Girdin, gish, grk, Gug, gwl, JIL-1, jvl, kis, Klp10A, lilli, Lkb1, lola, mahe,
mask, MCPH1, mib2, msl-1, mud, mus101, Nedd4, nej, Nost, NSD, Nup358, orb, otu, pbl, Pcl, Pdk1, PDZ-GEF, Pen, PolD1, Ranbp21, rdx, rin, rno, S, Set8,
skd, slpr, smg, Smurf, spd-2, srl, SRPK, stau, stx, sws, Syp, Taf4, toc, Topors, twin, Ubr3, Usp7, Vps8, Wnk, yem, zld
